aortic disease
Homo sapiens, Harmonizome dataset GWASdb SNP-Disease Associations

An artery disease that is characterized by degeneration of the cells composing the aortic wall. (Human Disease Ontology, DOID_520)

Link: http://jjwanglab.org/gwasdb/gwasdb2/gwasdb2/go_trait/DOID:520
Set type: disease
Association: gene-disease associations by manual GWAS curation
Measurement: genetic association by data aggregation from genome-wide association and other genetic association studies

Genes (16):
- FBN1 (fibrillin 1)
- LDLR (low density lipoprotein receptor)
- SLC30A8 (solute carrier family 30 member 8)
- LRP1 (LDL receptor related protein 1)
- DAB2IP (DAB2 interacting protein)
- CDKN2B-AS1 (CDKN2B and CDKN2A antisense cis and trans regulatory RNA 1)
- TDRD10 (tudor domain containing 10)
- MPPED2 (metallophosphoesterase domain containing 2)
- GPC6 (glypican 6)
- KCNIP3 (potassium voltage-gated channel interacting protein 3)
- RORA (RAR related orphan receptor A)
- IL6R (interleukin 6 receptor)
- PGR (progesterone receptor)
- MYT1L (myelin transcription factor 1 like)
- ZNF665 (zinc finger protein 665)
- BMP4 (bone morphogenetic protein 4)
